Compound: ACYCLOVIR
Species: Homo sapiens
Database: Probes & Drugs

Targets (12):
- BLM (BLM RecQ like helicase): biochemical pActivity 6.3
- EDNRA (endothelin receptor type A): biochemical pActivity 5.05
- HBB (hemoglobin subunit beta): biochemical pActivity 4.9
- HSD17B10 (hydroxysteroid 17-beta dehydrogenase 10): biochemical pActivity 4.8
- HTR2A (5-hydroxytryptamine receptor 2A): biochemical pActivity 5.47
- ORF28: inhibitor
- PNP (purine nucleoside phosphorylase): biochemical pActivity 4.04; cellular pActivity 7.0
- PUNA: biochemical pActivity 4.9
- RECQL (RecQ like helicase): biochemical pActivity 6.1
- RPL7 (ribosomal protein L7): inhibitor; drug target
- TSHR (thyroid stimulating hormone receptor): biochemical pActivity 4.8
- USP2 (ubiquitin specific peptidase 2): biochemical pActivity 4.9
